MK-0873
Homo sapiens, DGIdb

Targets (4):
- PDE4D (phosphodiesterase 4D): inhibitor; ChEMBL, TTD
- PDE4C (phosphodiesterase 4C): inhibitor; ChEMBL
- PDE4A (phosphodiesterase 4A): inhibitor; ChEMBL, GuideToPharmacology, TTD
- PDE4B (phosphodiesterase 4B): inhibitor; ChEMBL, TTD
